Dmap1 (DNA methyltransferase 1-associated protein 1)
Mus musculus, TransmiR v3, ChIP-seq

Level 1: binding at a predicted promoter (1):
mmu-mir-6236
